Organism: Homo sapiens
Source: Harmonizome dataset GeneRIF Biological Term Annotations
Set type: biological term
Association: gene-biological term associations from literature-supported statements describing functions of genes
Measurement: association by literature curation

Genes (63):
BIN1, CSF1R, RAB22A, TXNL1, CLTC, RIN1, ANKFY1, APPL1, CNR2, RAB5B, APPL2, TXNIP, RAB4A, MUC1, EGFR, EEA1, RAB27A, OCRL, CASP8, FCAR, ACTA1, KIF16B, ANXA2, DNM2, ABL1,
VIPAS39, OCLN, RAB34, PHETA1, RINL, FGF21, RALA, ZFYVE9, USP6NL, ANKS1A, P2RX4, RAB11A, RAB21, VCL, RGS4, RAB11FIP1, PIK3C3, RAB7A, ROR2, TNF, RAB5A, DNM1, CENPF, DMKN, PHETA2,
L1CAM, APP, KDR, RABGEF1, RAB10, PIK3CD, SDC1, GRB2, EPHA8, ABCB1, EGF, ICAM1, GAPVD1

Gene list: rab5
